Organism: Saccharomyces cerevisiae S288C
Source: Gene Ontology annotations
Aspect: molecular function
Evidence codes: IEA electronic annotation

Genes annotated directly (2):
- DNL4: enables, IEA
- CDC9: enables, IEA

GO term: DNA ligase activity
Catalysis of the formation of a phosphodiester bond between the 3'-hydroxyl group at the end of one DNA chain and the 5'-phosphate group at the end of another. This reaction requires an energy source such as ATP or NAD+.
Identifier: GO:0003909
Parent terms: is a ligase activity, forming phosphoric ester bonds; is a catalytic activity, acting on DNA
Child terms with annotated genes: DNA ligase (ATP) activity (2)
